Organism: Mus musculus
Source: Gene Ontology annotations
Aspect: molecular function
Evidence codes: IBA biological aspect of ancestor; IDA direct assay; IEA electronic annotation; ISO sequence orthology

Genes annotated directly (4):
- Gnao1 (guanine nucleotide binding protein, alpha O): enables, IBA; ISO
- Gnas (GNAS complex locus): enables, ISO
- Sigmar1 (sigma non-opioid intracellular receptor 1): enables, IDA PMID:28350844
- Wls (wntless WNT ligand secretion mediator): enables, ISO; IEA

GO term: mu-type opioid receptor binding
Binding to a mu-type opioid receptor.
Identifier: GO:0031852
Parent terms: is a opioid receptor binding
